Organism: Xenopus tropicalis
Source: Alliance of Genome Resources disease annotations
Evidence codes: IEA electronic annotation

Associated genes (1):
- unc45b (unc-45 myosin chaperone B): implicated via orthology, IEA based on UNC45B (Hsa)

Disease: cataract 43
A cataract that has material basis in heterozygous mutation in the UNC45B gene on chromosome 17q12.
Identifier: DOID:0110259
Synonyms: CTRCT43
Parent terms: is a autosomal dominant disease; is a cataract
